Gene set: negative regulation of lipid biosynthetic process
Species: Homo sapiens
Database: Harmonizome dataset GO Biological Process Annotations 2023
Description: Any process that stops, prevents, or reduces the frequency, rate or extent of the chemical reactions and pathways resulting in the formation of lipids. (Gene Ontology, GO_0051055)
Link: http://amigo.geneontology.org/amigo/term/GO_0051055
Set type: biological process
Association: gene-biological process associations from curated gene annotations
Measurement: association by literature curation

Genes (26):
- UBR4 (ubiquitin protein ligase E3 component n-recognin 4)
- BMP2 (bone morphogenetic protein 2)
- ACADL (acyl-CoA dehydrogenase long chain)
- PRMT3 (protein arginine methyltransferase 3)
- APOC3 (apolipoprotein C3)
- NR0B1 (nuclear receptor subfamily 0 group B member 1)
- ERLIN1 (ER lipid raft associated 1)
- CEACAM1 (CEA cell adhesion molecule 1)
- APOC1 (apolipoprotein C1)
- BRCA1 (BRCA1 DNA repair associated)
- WDTC1 (WD and tetratricopeptide repeats 1)
- ACADVL (acyl-CoA dehydrogenase very long chain)
- ASXL3 (ASXL transcriptional regulator 3)
- KLHL25 (kelch like family member 25)
- SIK1 (salt inducible kinase 1)
- ABCA2 (ATP binding cassette subfamily A member 2)
- ERLIN2 (ER lipid raft associated 2)
- DCAF5 (DDB1 and CUL4 associated factor 5)
- FBXW7 (F-box and WD repeat domain containing 7)
- SIRT1 (sirtuin 1)
- BMP5 (bone morphogenetic protein 5)
- WNT4 (Wnt family member 4)
- TRIB3 (tribbles pseudokinase 3)
- SLC27A1 (solute carrier family 27 member 1)
- GPER1 (G protein-coupled estrogen receptor 1)
- AKR1C3 (aldo-keto reductase family 1 member C3)
